Organism: Homo sapiens
Source: miEAA, miRTarBase mature

microRNAs (79):
- hsa-miR-218-5p
- hsa-miR-3691-3p
- hsa-miR-2113
- hsa-miR-128-2-5p
- hsa-miR-4533
- hsa-miR-27a-3p
- hsa-miR-4703-5p
- hsa-miR-504-3p
- hsa-miR-3135b
- hsa-miR-4659a-3p
- hsa-miR-7156-3p
- hsa-miR-3120-3p
- hsa-miR-4786-3p
- hsa-miR-4530
- hsa-miR-6845-3p
- hsa-miR-648
- hsa-miR-128-3p
- hsa-miR-4439
- hsa-miR-6781-5p
- hsa-miR-4747-5p
- hsa-miR-128-1-5p
- hsa-miR-324-3p
- hsa-miR-4328
- hsa-miR-3652
- hsa-miR-5688
- hsa-miR-636
- hsa-miR-6855-3p
- hsa-miR-6877-5p
- hsa-miR-19a-3p
- hsa-miR-643
- hsa-miR-4659b-3p
- hsa-miR-646
- hsa-miR-4725-3p
- hsa-miR-19b-3p
- hsa-miR-3185
- hsa-miR-6857-3p
- hsa-miR-3136-5p
- hsa-miR-593-5p
- hsa-miR-7977
- hsa-miR-3529-3p
- hsa-miR-6875-3p
- hsa-miR-6814-5p
- hsa-miR-3681-3p
- hsa-miR-4450
- hsa-miR-4513
- hsa-miR-568
- hsa-miR-4430
- hsa-miR-549a-3p
- hsa-miR-31-5p
- hsa-miR-4462
- hsa-miR-1976
- hsa-miR-4696
- hsa-miR-495-3p
- hsa-miR-5011-3p
- hsa-miR-3613-3p
- hsa-miR-3942-5p
- hsa-miR-4271
- hsa-miR-216a-3p
- hsa-miR-27b-3p
- hsa-miR-1909-3p
- hsa-miR-122-5p
- hsa-miR-183-5p
- hsa-miR-5196-5p
- hsa-miR-124-3p
- hsa-miR-5698
- hsa-miR-1-3p
- hsa-miR-548m
- hsa-miR-542-5p
- hsa-miR-1290
- hsa-miR-595
- hsa-miR-1296-5p
- hsa-miR-5190
- hsa-miR-3160-5p
- hsa-miR-1252-5p
- hsa-miR-6783-5p
- hsa-miR-2681-5p
- hsa-miR-5010-3p
- hsa-miR-8076
- hsa-miR-6780b-5p

microRNA set: MPRIP
